Organism: Homo sapiens
Source: Probes & Drugs

Targets (5):
- FAAH (fatty acid amide hydrolase): biochemical pActivity 8.04
- LIPG (lipase G, endothelial type): biochemical pActivity 6.0; cellular pActivity 7.0
- LPL (lipoprotein lipase): biochemical pActivity 4.38; cellular pActivity 5.85
- MGLL (monoglyceride lipase): biochemical pActivity 5.1
- TRPV1 (transient receptor potential cation channel subfamily V member 1): cellular pActivity 5.04

Compound: FAAH/MAGL-IN-4
